GO term: skeletal muscle satellite cell maintenance involved in skeletal muscle regeneration
Species: Bos taurus
Database: Gene Ontology annotations
Description: Any process by which the number of skeletal muscle satellite cells in a skeletal muscle is maintained during muscle regeneration. There are at least three mechanisms by which this is achieved. Skeletal muscle satellite stem cell asymmetric division ensures satellite stem cell numbers are kept constant. Symmetric division of these cells amplifies the number of skeletal muscle satellite stem cells. Some adult skeletal muscle myoblasts (descendants of activated satellite cells) can develop back into quiescent satellite cells, replenishing the overall pool of satellite cells.
Identifier: GO:0014834
Synonyms: satellite cell compartment self-renewal involved in skeletal muscle regeneration; satellite cell population maintenance
Parent terms: is a maintenance of cell number; part of skeletal muscle tissue regeneration
Aspect: biological process
Evidence codes: IEA electronic annotation

Genes annotated directly (2):
- IGF1 (insulin like growth factor 1): involved in, IEA
- SELENON (selenoprotein N): involved in, IEA
